Organism: Mus musculus
Source: Mouse Genome Informatics, Mammalian Phenotype annotations of single-gene genotypes

Genes whose perturbation gives this phenotype (3):
- Dcn (decorin): Dcn<tm1Ioz>/Dcn<tm1Ioz> PMID:10077642
- Nkx3-1 (NK3 homeobox 1): Nkx3-1<tm1Hha>/Nkx3-1<tm1Hha> PMID:10906459
- Per2 (period circadian clock 2): Per2<tm1Brd>/Per2<tm1Brd> PMID:12372299; Per2<tm1Ccl>/Per2<tm1Ccl> PMID:12372299

Phenotype: salivary gland epithelial hyperplasia
increase in the number of normal cells in normal arrangement in the salivary gland epithelium, typically resulting in increased size
Identifier: MP:0000619
Synonyms: hyperplastic salivary gland epithelium
Parent terms: is a abnormal salivary gland morphology
